lamtor3
Homo sapiens, Harmonizome dataset GeneRIF Biological Term Annotations

late endosomal/lysosomal adaptor, MAPK and MTOR activator 3. This gene encodes a scaffold protein that functions in the extracellular signal-regulated kinase (ERK) cascade. The protein is localized to late endosomes by the mitogen-activated protein-binding protein-interacting protein, and binds specifically to MAP kinase kinase MAP2K1/MEK1, MAP kinase MAPK3/ERK1, and MAP kinase MAPK1/ERK2. Studies of the orthologous gene in mouse indicate that it regulates late endosomal traffic and cell proliferation. Alternatively spliced transcript variants encoding multiple isoforms have been observed for this gene. A pseudogene of this gene is located on the long arm of chromosome 13. [provided by RefSeq, Aug 2011] (NCBI Entrez Gene Database, 8649)

Set type: biological term
Association: gene-biological term associations from literature-supported statements describing functions of genes
Measurement: association by literature curation

Genes (2):
- LAMTOR2 (late endosomal/lysosomal adaptor, MAPK and MTOR activator 2)
- LAMTOR3 (late endosomal/lysosomal adaptor, MAPK and MTOR activator 3)
